Organism: Gallus gallus
Source: Gene Ontology annotations
Aspect: biological process
Evidence codes: IEA electronic annotation

Genes annotated directly (1):
- SOX11 (SRY-box 11): involved in, IEA

GO term: positive regulation of lens epithelial cell proliferation
Any process that activates or increases the frequency, rate or extent of lens epithelial cell proliferation.
Identifier: GO:2001111
Parent terms: is a positive regulation of epithelial cell proliferation; is a regulation of lens epithelial cell proliferation
Regulates: positively regulates lens epithelial cell proliferation
